MSRB3
Homo sapiens, Harmonizome dataset Pathway Commons Protein-Protein Interactions

methionine sulfoxide reductase B3. The protein encoded by this gene catalyzes the reduction of methionine sulfoxide to methionine. This enzyme acts as a monomer and requires zinc as a cofactor. Several transcript variants encoding two different isoforms have been found for this gene. One of the isoforms localizes to mitochondria while the other localizes to endoplasmic reticula. [provided by RefSeq, Jul 2010] (NCBI Entrez Gene Database, 253827)

Link: http://www.ncbi.nlm.nih.gov/gene/253827
Set type: interacting protein
Association: protein-protein associations from low-throughput or high-throughput protein-protein interaction data
Measurement: association by data aggregation

Genes (1):
- LNX2 (ligand of numb-protein X 2)
